Organism: Mus musculus
Source: Enrichr library Allen Brain Atlas
Set type: genes expressed above or below the brain average in a brain structure
Resource: http://www.brain-map.org/

Up-regulated or higher (301):
Abca4, Abcb11, Abcc2, Abhd11, Abtb2, Acot8, Adam19, Adm, Agpat3, Aif1, Alox12, Angptl1, Anln, Ano2, Apol6, Aqr, Arg1, Arrdc2, Art3, Asb2, Aspn, Atpsckmt, Bach2, Baz2b, Bbs10,
Btbd1, Btf3l4, Btk, C2cd2, C3ORF30, C3ORF52, C5ORF45, C8ORF37, Calcb, Casp8ap2, Cass4, Cast, Cckar, Cct8, Cd5l, Cdc14a, Cdkn2b, Cenpp, Cimap1a, Cndp1, Cnih3, Cnot6l, Cop1, Cradd, Creb3l1,
Crh, Cstb, Ctdspl, Ctf1, Ctsw, Cyp26b1, Dcn, Ddx39a, Dhrs9, Dnajb7, Dnajc3, Dpysl4, Dram2, Drc10, Ecsit, Edil3, Efhd1, Eif4enif1, Elf4, Emilin2, Entrep1, Ercc8, Etaa1, Etv3, Extl3,
Fam170a, Fam170b, Fam76b, Fgb, Fgf13, Fgf15, Fggy, Fktn, Foxi1, Frrs1, Frs3, G6pdx, Gab3, Galnt12, Gbx2, Gcnt2, Gcnt3, Gemin4, Gja8, Gjb1, Gjb5, Gjd2, Gphn, Gpr6, Gpsm3,
Grin3b, Gtf2a2, Gtf2b, H1f8, H3c8, Hax1, Hcrtr2, Hdac9, Hes6, Hmgcs2, Hnf1a, Hoxb13, Hoxc9, Hoxd4, Hscb, Hsd3b2, Iho1, Ikzf1, Il20ra, Insig1, Iqck, Itga3, Jkamp, Kank2, Kank3,
Kcng1, Klhl15, Krt32, Lgsn, Lhx5, Lmo2, Lrrc15, Lrrc8e, Lrriq4, Lsm14b, Lsm6, Ly75, Mall, Maml3, Mast4, Mcm3, Mdc1, Mdk, Med31, Med8, Mettl22, Mki67, Mlxipl, Mmp11, Mob3b,
Mpp4, Mpz, Mpzl2, Mr1, Mrpl32, Mtap, Mtf2, Mylk, Myot, Ncoa4, Ndufaf1, Nfe2l2, Nfkbie, Nipal4, Nlrp2, Noc3l, Myc, Npc1l1, Nr3c2, Tec, Nrcam, Nsmce1, Nubpl, Ocm, Or6s1,
Osgin1, P2ry10, Padi1, Palb2, Pde4b, Pdk3, Pglyrp1, Pigl, Pigw, Pkig, Pla2g10, Pla2g4a, Plk1, Pnpla7, Pou2f1, Pou4f1, Ppp1r7, Prdm9, Prr23a1, Ptar1, Ptpn18, Ptprcap, Ptprt, Ptx4, Pycr3,
Rabl3, Rag2, Rara, Rassf2, Rbm3, Reep5, Rims4, Rnf20, Rph3al, Rpia, Rtkn2, Runx1, Ryr3, Sack1h, Samd3, Scube2, Sdr16c5, Sdr39u1, Sec16b, Selenov, Sema3c, Sema4a, Sema4c, Sephs1, Setbp1,
Sfmbt2, Sfrp1, Sgk2, Sh3bgrl2, Shh, Shq1, Sinhcaf, Slc10a6, Slc12a7, Slc12a8, Slc16a10, Slc16a5, Slc25a31, Slc25a35, Slc26a5, Slc35b2, Slc35h1, Slc6a4, SLCO6A1, Smtnl2, Snx22, Snx8, Spata22, Spesp1, Sprr1a,
Sprr3, Srprb, Sspo, Stat5a, Stil, Suv39h2, Syt8, Taf13, Taf1d, Tbc1d8b, Tbl1x, Tcfl5, Tex28, Tinag, Tiparp, Tjp1, Tlr5, Tmem114, Tmem160, Tmem163, Tns2, Top2a, Tph2, Traf5, Trib3,
Trim38, Troap, Tsc22d1, Tsga13, Tshb, Tssc4, Ttc34, Ttll12, Ttll9, Txnip, Ube2g2, Ubqlnl, Utp6, Uts2, Vax1, Vps11, Wee2, Wfdc5, Zc3h6, Zfand5, Zfp474, Zfp503, Zfp689, Zfp750, ZNF408,
Znrd2

Down-regulated or lower (300):
C11ORF74, Csrp2, Tmem150a, Tmem222, Heca, Mnt, Ncoa3, Cps1, Dcaf12, Armcx6, Psmg1, Tmem167b, Tmem116, KIAA1804, Il36g, Hsbp1, Cabp5, Prok2, Gdap1l1, Pum2, Lsm3, Igfbp2, C21ORF2, Myl6b, Gpr34,
Cd300c, Eif3e, Wnk1, Cavin3, Add3, Papss2, Iqcb1, Tbpl2, Usp19, L3mbtl4, Tcp11l2, Zfp280d, FAHD2B, Hnrnpu, Lrrc1, Rpe, Csrnp3, Ptchd3, Chl1, Tbcb, Top1mt, Mta2, Dgat1, Ifit2, Bcl7a,
Mccc2, Azi2, Dnm1l, Def8, Sfi1, Matr3, Cdca2, Mta1, Pramel13, Prdm11, Ppa2, Cpt1b, Gcc1, Dhx8, Snx2, Snx30, Mettl25b, Taf1, Izumo1, Phtf1, Mgst2, Zfp46, Kif1c, Tbkbp1, Myd88,
Pdzd8, Zfand6, Scn5a, Tagap, Ms4a2, Brip1, C16ORF70, Mrps16, Cyth1, Nphp3, Aebp2, Arid4a, Harbi1, Ldb2, Fzd7, Slc38a11, Cul1, Sema6b, Zfp407, Phex, Mapkapk5, Tdp1, Antxr2, Miip, Zc3h10,
Mast2, Cdk5r2, Kctd13, Ndufa5, Slc35e4, Sox9, Rrh, Tia1, Parp6, Mga, Lamc3, Etv4, Senp6, Utp23, Klhdc9, Nono, Sorcs3, Dus3l, Csnk1g1, Carf, Slc26a11, Nop14, Septin12, Hal, Hspe1,
Lbh, Lin28a, Zfr, Fam161b, Zfp28, Slc2a1, Tubgcp5, Slc25a19, Pik3r2, Ext2, Aspscr1, Plekha4, Tmem17, C9ORF9, Itm2a, Mrpl16, C9ORF41, Asgr2, CCDC169-SOHLH2, C9ORF78, Mllt1, Mrpl38, Lin37, Dock6, Dnajb8,
B9d2, Palm, Cdcp2, Asxl2, Frs2, Fndc8, Mad2l1, Tent5a, H4c16, Hsd17b12, C14ORF79, DUSP13, Kif3b, Bri3bp, Psma1, Nol9, Gxylt1, Kdm5a, Eed, Adipoq, Mindy2, Zmym6, Atp6v0d1, Prcc, Nudt3,
Cenpe, Gpr39, Lrrc2, Bbs9, Mboat2, Cd84, Mmp10, Rbm12, Clpp, Ndufb7, Megf6, Cdk5rap3, Tdrkh, Lnx2, Ovgp1, Elk4, Pkhd1, Cpox, Chst9, Lrfn5, Ctps2, Izumo3, Gga1, Rassf10, Chpf2,
Ppp1r42, Ankrd27, Toe1, Chst1, Aven, SLFN12L, Cirbp, Lcn8, Cdc23, Hvcn1, Mrpl48, CES3, Dnaja3, Samd14, Atrip, Mmp12, Cd47, Ppp1r3c, Pcdhga5, Wdr83, B4galt5, Slc9a7, FUT10, Etf1, Abr,
Ank3, Mrto4, Trim17, Atat1, Rpl22, Creb3l4, Tmem47, Pros1, Tas1r1, Gprc6a, Pole, Gnai2, Cox15, Aig1, Lama5, Pf4, Pten, Rdh16, Pacsin1, Serinc1, Tacc3, Zbtb8b, Ttc23l, Suz12, Col9a2,
Npb, Arhgap9, Kcnk16, Mxd3, Ogdh, Pm20d1, Vav3, Map3k14, Rac1, Ltv1, Nt5c3, Slc25a36, Inpp5d, Map2k7, Pabir1, Srrt, Naa35, Pmvk, Sash3, Mllt3, Acat1, Extl2, Aldh7a1, Gpx8, Ambp,
Rnase1, Togaram2, Calr, Spin4, B3GNT1, Git2, Mknk1, Xpo6, Zeb1, Jak2, Grik2, Ehhadh, Chtf8, Rnf145, Etv1, Irf2bp1, Adrb1, Rgs13, Epha5, Psors1c2, St3gal4, Taf8, Rsl1d1, Zfp692, Taf1a

Gene list: r10 part of gigantocellular reticular area
